FAM65B
Homo sapiens, miEAA, NPInter mature

microRNAs (5):
- hsa-miR-412-3p
- hsa-miR-374a-3p
- hsa-miR-1224-3p
- hsa-miR-4284
- hsa-miR-3151-5p
